Organism: Mus musculus
Source: miEAA, GO Annotations indirect mature

microRNAs (41):
- mmu-miR-10a-5p
- mmu-miR-10b-5p
- mmu-miR-1192
- mmu-miR-124-3p
- mmu-miR-125b-5p
- mmu-miR-129-5p
- mmu-miR-136-5p
- mmu-miR-143-3p
- mmu-miR-146a-5p
- mmu-miR-15a-5p
- mmu-miR-16-5p
- mmu-miR-181a-5p
- mmu-miR-182-3p
- mmu-miR-1895
- mmu-miR-19a-3p
- mmu-miR-23a-3p
- mmu-miR-24-3p
- mmu-miR-27a-3p
- mmu-miR-290a-5p
- mmu-miR-292a-5p
- mmu-miR-296-3p
- mmu-miR-298-5p
- mmu-miR-29b-3p
- mmu-miR-3082-5p
- mmu-miR-3097-3p
- mmu-miR-339-5p
- mmu-miR-3473d
- mmu-miR-351-5p
- mmu-miR-362-5p
- mmu-miR-495-3p
- mmu-miR-509-5p
- mmu-miR-5135
- mmu-miR-539-5p
- mmu-miR-544-5p
- mmu-miR-674-5p
- mmu-miR-706
- mmu-miR-717
- mmu-miR-758-3p
- mmu-miR-7b-5p
- mmu-miR-873a-5p
- mmu-miR-9-5p

microRNA set: positive regulation of hepatocyte proliferation (GO:2000347)
